# acyl binding

Organism: Xenopus tropicalis
Source: Gene Ontology annotations
Aspect: molecular function
Evidence codes: IBA biological aspect of ancestor

Binding to an acyl group, any group formally derived by removal of the hydroxyl group from the acid function of a carboxylic acid.

Genes annotated directly (1):
- ndufab1 (NADH:ubiquinone oxidoreductase subunit AB1): enables, IBA

Identifier: GO:0000035
Parent terms: is a small molecule binding
